Organism: Homo sapiens
Source: KEA3, GTEx.coexp library
Content: genes co-expressed with the kinase across GTEx samples

Co-expressed genes (300):
DCAF10, NAA50, VPS4B, FASTKD2, ERP44, PATL1, CNOT11, CD164, CDK12, PTBP3, TANK, PPP1R15B, TIGAR, MED13, PYROXD1, PITPNB, PDCD10, DHX15, NANP, PDS5A, NAA15, NMD3, HNRNPF, TVP23B, WAPL,
MYNN, SLC71A1, KRAS, NOL11, ZNF480, RBM27, GAPVD1, POLR2B, SPTY2D1, VPS54, ARFIP1, ELOA, TFG, CDV3, TIPRL, CHD1, CLINT1, SYNCRIP, GOLGA5, REST, LBR, GOLPH3L, PRPF40A, SMCR8, ZMYM5,
LPCAT3, BTBD7, DDX18, NOL10, GNL2, RBM7, SEC24A, DIS3, IQGAP1, FHIP2A, SEC24B, NIP7, NCK1, DDX3X, PPIG, SUZ12, WDR26, RSPRY1, DPM1, PRKAA1, ZNF426, MIA2, EFL1, NUP54, SLC67A2,
TBK1, PKN2, MAPK1IP1L, TMEM131, IPMK, SMNDC1, ZNF264, RP2, VTI1A, SLC30A5, SLAIN2, IL13RA1, BCL10, PRELID3B, LNX2, CEBPZ, GOLPH3, FBXO22, LARP4, LRRC42, NIPBL, UBE3C, CD2AP, BACH1, SQOR,
AP3M1, ZUP1, KRR1, GABPB1, ABCB10, RIOK3, WRN, FAM120A, LTV1, ATG4A, DDX21, ASCC3, CSNK1A1, SEC23IP, ZNF410, RIPK1, ZNF468, DDX46, CYP20A1, TMEM87B, RPS6KB1, MRPL42, PSMD5, ATG5, TMED2,
ACBD3, SNIP1, PUM3, MARCHF7, ZNF845, ZNF81, UEVLD, CMTR2, ZCCHC10, SLC30A7, ZNF561, OXSR1, CDC73, THOC2, COPB1, PPP6R3, RIC1, SRFBP1, NAA35, RBAK, QTRT2, ZNF800, FAM91A1, TDG, XRN1,
NUFIP2, VPS29, THG1L, GDAP2, PLEKHF2, SCAF11, RMC1, LYPLA1, ASB7, ACTR3, ESCO1, TAF2, GALNT1, TARS1, PITX1-AS1, SOCS4, BECN1, RAB27A, TOP1, CASP3, TBC1D23, CPSF2, PBDC1, YME1L1, PDE12,
HNRNPAB, TMED5, HMGN4, ARFGEF1, PMM2, PHC3, RPS6KA3, WDR55, LRRC57, PGGT1B, RNF169, ELF1, VPS26C, SLC35A3, SGMS2, AQR, ITCH, SLC10A7, VRK2, NSUN2, PBRM1, SRSF10, YTHDF3, ASXL2, USP8,
ALG11, C8orf76, CCNT1, DHX29, CHRAC1, CDK2, CWC22, CCNC, KLHL36, STAT3, ZNF805, APOOL, GSPT1, PDCD6IP, ABHD13, SLC30A6, CAST, BLZF1, FBXO38, CCNYL1, ZNF654, ZNF562, UBE2D3, TENT2, WDR44,
BNIP2, ZNF852, STAM2, ZNF823, SPPL2A, PUS3, HAPSTR1, MIER1, TNPO3, SHLD2, RINT1, YTHDF2, PPP2R5E, PCGF6, ATF6, DENND1B, UTP15, DERL1, AFF4, NOM1, CHUK, FSAF1, SLC25A24, AP4E1, SYAP1,
TMX1, ZBED4, MARCHF5, MYCBP, AP1G1, LSM8, ETF1, BRWD3, XRN2, PEX13, RARS1, TMF1, RAP1B, USP9X, COG3, ZCCHC9, TAF5L, ATF1, PPP4R3A, TM9SF3, RC3H2, CCNJ, MMADHC, SLK, STAG1,
EIF2S1, DEK, STX17, ATP11B, STYX, MAP3K2, NIPA2, SCYL3, NUP153, LRRFIP1, MOB1A, ZNG1A, MCMBP, LYSMD3, DERA, CHMP2B, PRPF18, LTN1, ZNF587B, POLR1F, TGS1, RBM12, WDR36, WDR43, RCOR1

Kinase: SCYL2 (SCY1 like pseudokinase 2)
